# endonucleolytic cleavage to generate mature 5'-end of SSU-rRNA from (SSU-rRNA, 5.8S rRNA, LSU-rRNA) (GO:0000472)

Organism: Homo sapiens
Source: miEAA, GO Annotations indirect mature

microRNAs (126):
hsa-let-7a-5p, hsa-let-7b-5p, hsa-let-7c-5p, hsa-let-7d-5p, hsa-let-7e-5p, hsa-let-7f-5p, hsa-let-7g-5p, hsa-let-7i-5p, hsa-miR-1207-5p, hsa-miR-1227-3p, hsa-miR-1234-3p, hsa-miR-124-3p, hsa-miR-1268a, hsa-miR-1268b, hsa-miR-1276, hsa-miR-1281, hsa-miR-150-5p, hsa-miR-16-5p, hsa-miR-1827, hsa-miR-186-3p, hsa-miR-186-5p, hsa-miR-193b-3p, hsa-miR-196a-5p, hsa-miR-1972, hsa-miR-200b-3p,
hsa-miR-200c-3p, hsa-miR-202-3p, hsa-miR-2278, hsa-miR-24-3p, hsa-miR-30a-5p, hsa-miR-3202, hsa-miR-325, hsa-miR-328-3p, hsa-miR-34a-5p, hsa-miR-3529-5p, hsa-miR-3613-3p, hsa-miR-3677-5p, hsa-miR-3689d, hsa-miR-371a-5p, hsa-miR-371b-5p, hsa-miR-372-5p, hsa-miR-373-5p, hsa-miR-374c-5p, hsa-miR-377-5p, hsa-miR-379-5p, hsa-miR-382-3p, hsa-miR-3918, hsa-miR-3927-3p, hsa-miR-3973, hsa-miR-429,
hsa-miR-4458, hsa-miR-4466, hsa-miR-4482-3p, hsa-miR-4500, hsa-miR-4524b-3p, hsa-miR-4533, hsa-miR-4640-5p, hsa-miR-4649-3p, hsa-miR-4694-3p, hsa-miR-4722-3p, hsa-miR-4722-5p, hsa-miR-4726-5p, hsa-miR-4727-5p, hsa-miR-4736, hsa-miR-4755-3p, hsa-miR-4763-3p, hsa-miR-4768-3p, hsa-miR-4769-3p, hsa-miR-5004-3p, hsa-miR-5006-5p, hsa-miR-5093, hsa-miR-548a-3p, hsa-miR-548an, hsa-miR-548ar-3p, hsa-miR-548av-5p,
hsa-miR-548az-3p, hsa-miR-548c-3p, hsa-miR-548e-3p, hsa-miR-548f-3p, hsa-miR-548k, hsa-miR-550b-2-5p, hsa-miR-5582-3p, hsa-miR-5582-5p, hsa-miR-585-3p, hsa-miR-6086, hsa-miR-6132, hsa-miR-6134, hsa-miR-614, hsa-miR-615-3p, hsa-miR-616-5p, hsa-miR-628-3p, hsa-miR-6501-3p, hsa-miR-6510-5p, hsa-miR-655-3p, hsa-miR-665, hsa-miR-6727-3p, hsa-miR-6735-3p, hsa-miR-6747-3p, hsa-miR-675-5p, hsa-miR-6752-3p,
hsa-miR-6778-3p, hsa-miR-6801-3p, hsa-miR-6808-5p, hsa-miR-6810-3p, hsa-miR-6817-5p, hsa-miR-6818-3p, hsa-miR-6828-5p, hsa-miR-6831-5p, hsa-miR-6836-5p, hsa-miR-6840-3p, hsa-miR-6851-5p, hsa-miR-6880-5p, hsa-miR-6893-5p, hsa-miR-6895-5p, hsa-miR-7107-5p, hsa-miR-7150, hsa-miR-7159-3p, hsa-miR-7160-5p, hsa-miR-744-5p, hsa-miR-7847-3p, hsa-miR-7977, hsa-miR-8054, hsa-miR-8084, hsa-miR-890, hsa-miR-940,
hsa-miR-98-5p
